ubiquitin-dependent protein catabolic process via the C-end degron rule pathway
Mus musculus, Gene Ontology annotations

The chemical reactions and pathways resulting in the breakdown of a protein or peptide covalently tagged with ubiquitin, via the DesCEND (destruction via C-end degron) pathway. In the DesCEND pathway, C-terminal residues (C-end degrons) in substrates are recognized by Cul2-RING and Cul4-RING E3 ligases, whereupon the substrates are linked to ubiquitin and then delivered to the proteasome for degradation. C-end degrons can be present in full-length proteins, truncated proteins or proteolytically cleaved forms.

Identifier: GO:0140627
Synonyms: DesCEND
Parent terms: is a proteasome-mediated ubiquitin-dependent protein catabolic process
Aspect: biological process
Evidence codes: IBA biological aspect of ancestor; IDA direct assay; IEA electronic annotation; ISO sequence orthology; ISS sequence or structural similarity

Genes annotated directly (12):
- Cul2 (cullin 2): acts upstream of or within, ISO | involved in, IBA; IEA; ISO
- Cul4a (cullin 4A): acts upstream of or within, ISO | involved in, IEA; ISO
- Dcaf12 (DDB1 and CUL4 associated factor 12): acts upstream of or within, ISO | involved in, ISS; IEA; ISO
- Elob (elongin B): involved in, IBA; IEA; ISO
- Elobl (elongin B-like): involved in, IBA; ISO
- Eloc (elongin C): involved in, IEA; ISO
- Fem1a (fem 1 homolog a): involved in, ISS; ISO
- Fem1al (fem-1 homolog A like): involved in, ISS; ISO
- Fem1b (fem 1 homolog b): involved in, IDA PMID:34562363; ISS; IEA; ISO
- Klhdc3 (kelch domain containing 3): involved in, ISO
- Nemf (nuclear export mediator factor): acts upstream of or within, ISO
- Rbx1 (ring-box 1): involved in, IEA; ISO

Genes annotated directly: involved in, ISS; IEA; ISO (6):
Appbp2, Fem1c, Klhdc1, Klhdc10, Klhdc2, Trpc4ap
